Ophthalmoparesis
Homo sapiens, Enrichr library DisGeNET

Set type: genes associated with a disease
Resource: https://www.disgenet.org

Genes (19):
- AFG3L2 (AFG3 like matrix AAA peptidase subunit 2)
- CHAT (choline O-acetyltransferase)
- CHMP1B (charged multivesicular body protein 1B)
- CHRNA1 (cholinergic receptor nicotinic alpha 1 subunit)
- CHRNE (cholinergic receptor nicotinic epsilon subunit)
- COLQ (collagen like tail subunit of asymmetric acetylcholinesterase)
- GFPT1 (glutamine--fructose-6-phosphate transaminase 1)
- KRT14 (keratin 14)
- KRT5 (keratin 5)
- MAPT (microtubule associated protein tau)
- MGME1 (mitochondrial genome maintenance exonuclease 1)
- MTM1 (myotubularin 1)
- NPC1 (NPC intracellular cholesterol transporter 1)
- POLG (DNA polymerase gamma, catalytic subunit)
- PTPN22 (protein tyrosine phosphatase non-receptor type 22)
- SLC5A7 (solute carrier family 5 member 7)
- TCIRG1 (T cell immune regulator 1, ATPase H+ transporting V0 subunit a3)
- TWNK (twinkle mtDNA helicase)
- TYMP (thymidine phosphorylase)
